Gene set: breast carcinoma
Species: Homo sapiens
Database: Harmonizome dataset GAD Gene-Disease Associations
Description: Tumors or cancer of the human BREAST.. A carcinoma arising from the breast, most commonly the terminal ductal-lobular unit. It is the most common malignant tumor in females. Risk factors include country of birth, family history, menstrual and reproductive history, fibrocystic disease and epithelial hyperplasia, exogenous estrogens, contraceptive agents, and ionizing radiation. The vast majority of breast carcinomas are adenocarcinomas (ductal or lobular). Breast carcinoma spreads by direct invasion, by the lymphatic route, and by the blood vessel route. The most common site of lymph node involvement is the axilla.|A carcinoma arising from the breast, most commonly the terminal ductal-lobular unit. It is the most common malignant tumor in females. Risk factors include country of birth, family history, menstrual and reproductive history, fibrocystic disease and epithelial hyperplasia, exogenous estrogens, contraceptive agents, and ionizing radiation. The vast majority of breast carcinomas are adenocarcinomas (ductal or lobular). Breast carcinoma spreads by direct invasion, by the lymphatic route, and by the blood vessel route. The most common site of lymph node involvement is the axilla.|A carcinoma that derives_from breast tissue.|Cancer of the human MAMMARY GLAND.|Tumor or cancer of the human MAMMARY GLAND.|A carcinoma that originates from breast tissue. (Experimental Factor Ontology, EFO_0000305)
Set type: disease
Association: gene-disease associations curated from genetic association studies
Measurement: genetic association by data aggregation from genome-wide association and other genetic association studies

Genes (3):
GSTM1, IGFBP7, TP53
